GO term: mRNA binding
Species: Macaca mulatta
Database: Gene Ontology annotations
Description: Binding to messenger RNA (mRNA), an intermediate molecule between DNA and protein. mRNA includes UTR and coding sequences, but does not contain introns.
Identifier: GO:0003729
Parent terms: is a RNA binding
Child terms with annotated genes: mRNA 3'-UTR binding (105); iron-responsive element binding (2); selenocysteine insertion sequence binding (3); mRNA 5'-UTR binding (22); mRNA cap binding (4); mRNA CDS binding (4); sequence-specific mRNA binding (9)
Aspect: molecular function
Evidence codes: IBA biological aspect of ancestor; IEA electronic annotation

Genes annotated directly: enables, IBA (128):
ZNF638, KHDRBS2, NYNRIN, SRSF4, RBMX, DDX23, TEX13B, NANOS3, RBM47, MYEF2, HDLBP, ZC3H12C, SAMD4B, UTP20, RBFOX1, KHDRBS3, LOC106995411, HNRNPK, CPSF7, DDX6, KHDRBS1, SNRNP70, SRSF5, RBMXL2, LIN28B,
ACTR8, DDX4, PTBP1, DDX59, LOC709576, DDX39B, CNBP, RPL35, A0A5F7ZPQ2, DDX53, SRSF2, DPPA5, ATXN2, CSTF2, DAZAP1, KHNYN, A0A5F7ZJ57, RBM20, RBFOX3, DDX50, PCBP2, SRSF10, ZC3H12D, SRBD1, SRRM2,
DND1, G3BP2, CELF4, SUPT5H, EIF2S2, RBMXL1, LSM8, DCP1B, SRSF3, A0A1D5QZ54, RBM46, SNRNP35, SF1, SAMD4A, RPL24, HNRNPM, PCBP4, A0A5F7ZQY8, A0A1D5QBC4, HNRNPL, LOC106999718, DDX25, ALYREF, TEX13D, MSI1,
TEX13A, POLDIP3, NOVA1, A0A1D5QC84, ZC3H11D, CSTF2T, LARP6, ZCCHC13, DCP1A, A0A1D5Q6B6, A1CF, STAU1, LSM14B, TEX13C, ATXN2L, DDX43, MRPS7, SRSF12, LOC106995447, ZC3H12B, SPEN, HNRNPR, SRSF6, SRRM3, MSI2,
CELF3, CELF6, EIF4G2, CLUH, DDX3Y, DDX17, ZC3H11A, LOC106995413, TRA2A, NCBP1, SRSF7, F7HDW5, SCAF8, EIF4G3, PUM3, LOC114669758, PTBP3, CELF5, STAU2, LSM14A, SRSF9, DDX20, MRPL1, NANOS1, DDX41,
RBPMS, CSTF3, SRSF8

Genes annotated directly: enables, IEA (70):
A0A5F7ZBM9, ADARB2, AGO2, ARC, BCLAF1, CALR, CAPRIN1, CASC3, COPA, DHFR2, DHX33, DHX9, ELAVL1, ELAVL4, FMR1, FXR1, FXR2, FYTTD1, GPATCH8, GRSF1, HNRNPLL, IGF2BP1, ITGAE, JRK, KHSRP,
LRPPRC, LUC7L2, MBD2, MECP2, METTL3, NCBP2, NELFE, NOCT, NSRP1, NUDT21, NUP98, NXF1, PAIP2, PARK7, PIWIL1, PIWIL2, PPHLN1, PPIE, PPP1R21, PRRC2B, PURB, RBM24, RBM38, RBM5, RPL7,
RPS13, RPS3, SF3B1, SF3B6, SLIRP, SLPI, SNRPC, STRAP, SUGP1, TACO1, TDRD7, TPR, UPF3A, XPO5, YTHDF2, ZAR1, ZAR1L, ZFP36, ZFP36L1, ZFP36L2

Genes annotated directly: enables, IBA; IEA (27):
- A0A1D5Q1A7
- DDX3X (DEAD-box helicase 3 X-linked)
- EDC3 (enhancer of mRNA decapping 3)
- EIF4A3 (eukaryotic translation initiation factor 4A3)
- EIF4ENIF1 (eukaryotic translation initiation factor 4E nuclear import factor 1)
- EIF4G1 (eukaryotic translation initiation factor 4 gamma 1)
- ESRP1 (epithelial splicing regulatory protein 1)
- ESRP2 (epithelial splicing regulatory protein 2)
- LOC711104
- LOC713490 (RNA-binding protein 4)
- N4BP1 (NEDD4 binding protein 1)
- NANOS2 (nanos C2HC-type zinc finger 2)
- NOVA2 (NOVA alternative splicing regulator 2)
- PCBP1 (poly(rC) binding protein 1)
- PTBP2 (polypyrimidine tract binding protein 2)
- QKI (QKI, KH domain containing RNA binding)
- RBM15 (RNA binding motif protein 15)
- RBM25 (RNA binding motif protein 25)
- RBPMS2 (RNA binding protein, mRNA processing factor 2)
- RC3H1 (ring finger and CCCH-type domains 1)
- RC3H2 (ring finger and CCCH-type domains 2)
- RPS5 (ribosomal protein S5)
- SLBP (stem-loop histone mRNA binding protein)
- SRRM4 (serine/arginine repetitive matrix 4)
- TRA2B (transformer 2 beta homolog)
- UPF3B (UPF3B regulator of nonsense mediated mRNA decay)
- ZC3H12A (zinc finger CCCH-type containing 12A)

Genes annotated directly: enables, IEA; IBA (15):
CPSF6, G3BP1, LUC7L, LUC7L3, METTL14, NCBP3, PCF11, RBFOX2, RBM42, RBM8A, SRSF1, THOC2, YTHDC1, YTHDF1, YTHDF3

Further genes annotated to more specific terms (100):
- TIA1 (TIA1 cytotoxic granule associated RNA binding protein)
- RNF40 (ring finger protein 40)
- TRIM72 (tripartite motif containing 72)
- PABPC5 (poly(A) binding protein cytoplasmic 5)
- CRYZ (crystallin zeta)
- TARDBP (TAR DNA binding protein)
- ERICH3 (glutamate rich 3)
- CPEB2 (cytoplasmic polyadenylation element binding protein 2)
- RPL26 (ribosomal protein L26)
- SYNCRIP (synaptotagmin binding cytoplasmic RNA interacting protein)
- GEMIN5 (gem nuclear organelle associated protein 5)
- EIF4E2 (eukaryotic translation initiation factor 4E family member 2)
- PRRC2A (proline rich coiled-coil 2A)
- CELF2 (CUGBP Elav-like family member 2)
- EIF4E (eukaryotic translation initiation factor 4E)
- EXOSC7 (exosome component 7)
- CPEB1 (cytoplasmic polyadenylation element binding protein 1)
- SERBP1 (SERPINE1 mRNA binding protein 1)
- ELAVL2 (ELAV like RNA binding protein 2)
- CARHSP1 (calcium regulated heat stable protein 1)
- PABPC1L (poly(A) binding protein cytoplasmic 1 like)
- IGF2BP2 (insulin like growth factor 2 mRNA binding protein 2)
- TIAL1 (TIA1 cytotoxic granule associated RNA binding protein like 1)
- F7HC96
- SECISBP2L (SECIS binding protein 2 like)
- EXOSC9 (exosome component 9)
- EXOSC8 (exosome component 8)
- MEX3D (mex-3 RNA binding family member D)
- BOLL (boule homolog, RNA binding protein)
- YBX3 (Y-box binding protein 3)
- RPL5 (ribosomal protein L5)
- F6XM83
- CPEB3 (cytoplasmic polyadenylation element binding protein 3)
- ACO1 (aconitase 1)
- A0A5F8ABZ3
- ELAVL3 (ELAV like RNA binding protein 3)
- CSDC2 (cold shock domain containing C2)
- ETF1 (eukaryotic translation termination factor 1)
- RBMS1 (RNA binding motif single stranded interacting protein 1)
- DHX36 (DEAH-box helicase 36)
- A0A5F8ACL2
- EIF3D (eukaryotic translation initiation factor 3 subunit D)
- LARP4 (La ribonucleoprotein 4)
- IGF2BP3 (insulin like growth factor 2 mRNA binding protein 3)
- ZC3H14 (zinc finger CCCH-type containing 14)
- ANGEL1 (angel homolog 1)
- EEFSEC (eukaryotic elongation factor, selenocysteine-tRNA specific)
- LOC100271729 (uncharacterized LOC100271729)
- AUH (AU RNA binding methylglutaconyl-CoA hydratase)
- NUCLEOLIN (nucleolin multifunctional protein)
- HNRNPA1L2 (heterogeneous nuclear ribonucleoprotein A1 like 2)
- ILF3 (interleukin enhancer binding factor 3)
- SECISBP2 (SECIS binding protein 2)
- F7HT04
- A0A5F8ALZ7
- FUBP3 (far upstream element binding protein 3)
- UTP23 (UTP23 small subunit processome component)
- PABPC4 (poly(A) binding protein cytoplasmic 4)
- HNRNPU (heterogeneous nuclear ribonucleoprotein U)
- HNRNPA1 (heterogeneous nuclear ribonucleoprotein A1)
- ARID5A (AT-rich interaction domain 5A)
- A0A5F8ASU6
- EIF3G (eukaryotic translation initiation factor 3 subunit G)
- UNK (unk zinc finger)
- TYMS (thymidylate synthetase)
- PUM1 (pumilio RNA binding family member 1)
- EXOSC4 (exosome component 4)
- RBMS2 (RNA binding motif single stranded interacting protein 2)
- RNF20 (ring finger protein 20)
- RSL1D1 (ribosomal L1 domain containing 1)
- SHMT1 (serine hydroxymethyltransferase 1)
- DDX5 (DEAD-box helicase 5)
- TUT1 (terminal uridylyl transferase 1, U6 snRNA-specific)
- IREB2 (iron responsive element binding protein 2)
- MYH10 (myosin heavy chain 10)
- CCT5 (chaperonin containing TCP1 subunit 5)
- RBMS3 (RNA binding motif single stranded interacting protein 3)
- HNRNPA0 (heterogeneous nuclear ribonucleoprotein A0)
- PUM2 (pumilio RNA binding family member 2)
- BTG4 (BTG anti-proliferation factor 4)
- ANGEL2 (angel homolog 2)
- LOC708923 (heterogeneous nuclear ribonucleoprotein A1-like)
- PABPC1 (poly(A) binding protein cytoplasmic 1)
- HNRNPA3 (heterogeneous nuclear ribonucleoprotein A3)
- PABPC4L (poly(A) binding protein cytoplasmic 4 like)
- SHFL (shiftless antiviral inhibitor of ribosomal frameshifting)
- DAZL (deleted in azoospermia like)
- LARP1 (La ribonucleoprotein 1, translational regulator)
- HNRNPA2B1 (heterogeneous nuclear ribonucleoprotein A2/B1)
- A0A1D5RGM0
- GNL3 (G protein nucleolar 3)
- RNGTT (RNA guanylyltransferase and 5'-phosphatase)
- PABPC1L2B (poly(A) binding protein cytoplasmic 1 like 2B)
- TP53 (tumor protein p53)
- LARP4B (La ribonucleoprotein 4B)
- CPEB4 (cytoplasmic polyadenylation element binding protein 4)
- TAF15 (TATA-box binding protein associated factor 15)
- REDIC1 (regulator of DNA class I crossover intermediates 1)
- RBM44 (RNA binding motif protein 44)
- RPS14 (ribosomal protein S14)
